Phenotype: protein activity: absent
Species: Candida albicans SC5314
Database: Candida Genome Database phenotype annotations
Description: The enzymatic or other activity of a protein.

Genes whose perturbation gives this phenotype (1):
- CAT1 (catalase A): null, homozygous diploid, classical genetics, catalase activity is not induced in response to H2O2 PMID:12906099
